GO term: protein-tyrosine sulfotransferase activity
Species: Arabidopsis thaliana
Database: Gene Ontology annotations
Description: Catalysis of the reaction: 3'-phosphoadenosine 5'-phosphosulfate + protein tyrosine = adenosine 3',5'-bisphosphate + protein tyrosine-O-sulfate.
Identifier: GO:0008476
Synonyms: protein-tyrosine sulphotransferase activity
Parent terms: is a sulfotransferase activity; is a catalytic activity, acting on a protein
Aspect: molecular function
Evidence codes: IDA direct assay; IEA electronic annotation

Genes annotated directly (1):
- TPST (tyrosylprotein sulfotransferase): enables, IDA PMID:19666544; IEA
